nitric oxide production involved in inflammatory response (GO:0002537)
Mus musculus, miEAA, GO Annotations indirect mature

microRNAs (30):
mmu-miR-27a-3p mmu-miR-466c-3p mmu-miR-3110-3p mmu-miR-1b-5p mmu-miR-466q mmu-miR-466m-3p mmu-miR-466f-3p mmu-miR-466o-3p mmu-miR-488-5p mmu-miR-203-3p mmu-miR-425-5p mmu-let-7e-5p mmu-miR-466b-3p mmu-miR-3470a mmu-miR-1896 mmu-miR-3085-3p mmu-miR-509-5p mmu-miR-28b mmu-miR-340-5p mmu-miR-3097-5p mmu-miR-129-2-3p mmu-miR-669c-3p mmu-miR-182-5p mmu-miR-129-1-3p mmu-miR-5133
mmu-miR-28c mmu-miR-467f mmu-miR-3064-5p mmu-miR-17-5p mmu-miR-466p-3p
